Cytokine-cytokine receptor interaction
Rattus norvegicus, miEAA, KEGG mature

microRNAs (22):
- rno-let-7d-5p
- rno-let-7i-5p
- rno-miR-130a-3p
- rno-miR-151-5p
- rno-miR-17-5p
- rno-miR-190a-5p
- rno-miR-200a-3p
- rno-miR-203a-3p
- rno-miR-21-5p
- rno-miR-210-5p
- rno-miR-27b-3p
- rno-miR-290
- rno-miR-29a-3p
- rno-miR-30a-5p
- rno-miR-30b-5p
- rno-miR-30c-5p
- rno-miR-30e-5p
- rno-miR-34a-3p
- rno-miR-382-5p
- rno-miR-494-3p
- rno-miR-672-5p
- rno-miR-99a-5p
